Organism: Homo sapiens
Source: Human Reference Atlas ASCT+B tables
Organ: urinary bladder

Gene markers (3):
UPK1A, UPK3A, UPK1B

Cell type: superficial cell of bladder urothelium, urinary bladder
Located in: urinary bladder urothelium
